# Paroxysmal atrial fibrillation

Organism: Homo sapiens
Source: miEAA, MNDR precursor

microRNAs (4):
- hsa-mir-199a-1
- hsa-mir-146b
- hsa-mir-155
- hsa-mir-19b-1
